Relations of Homo sapiens HIF3A in curated interaction databases, through Pathway Commons

HIF3A interacts with AHRR (IntAct) [PMID 16126907]; ARNT (IntAct/BioGRID) [PMID 16126907, 16182248, 26160453]; EGLN1 (HPRD) [PMID 15474027]; EGLN2 (HPRD) [PMID 15474027]; EGLN3 (HPRD) [PMID 15474027]; EPAS1 (BioGRID) [PMID 17998805]; HIF1A (IntAct/BioGRID/HPRD) [PMID 11734856, 16126907, 16182248]; HSP90AA1 (BioGRID) [PMID 15319539]; VHL (BioGRID/HPRD) [PMID 12538644].